Organism: Mus musculus
Source: Enrichr library MGI Mammalian Phenotype Level 4 2024
Set type: genes associated with a phenotype
Resource: http://www.informatics.jax.org/

Genes (103):
Tfr2, Zfp641, Slc6a14, Pde1b, Itgb3bp, Usp24, Washc5, Paip1, Nfe2l2, Gramd1c, Rec8, Tex2, Gsdme, Ulk1, Mrpl3, Tenm1, Ppat, Rfc1, Txnl1, Antxr2, Dhx15, Ackr3, Tyw1, Katnal1, Rusc1,
Clcc1, Nxn, Tnip1, Ccdc50, Ubac1, Ints8, Stk38, Slc38a10, Blvra, Ptgis, Clptm1, Xk, Aicda, Mysm1, Kif1b, Cdsn, Btf3, Add2, Atp8a1, Asxl1, Thoc7, Bmp6, Duoxa2, Sirt6, Il6st,
Kctd1, Atp2b4, Hs3st3b1, Slc6a5, Cdk6, Septin14, Stk16, Crlf3, Kit, Add1, Nt5c1b, Bcorl1, ZNF174, Dnaja4, Skida1, Mrps22, Cops4, Tmem94, Rad18, Fam135a, Usp22, Prkd1, Usp19, Zfp536, Ercc5,
Ttyh3, Rnf123, Sox13, Rev3l, Fbxo7, Rbm22, Tlcd5, Diaph3, Hsf2bp, Nadk2, Epb42, Mapk15, Bex4, Prom2, Asxl2, Gpc4, Esrra, Fkbp6, Tdp1, Svop, Gtpbp10, Rprd1b, Gsdma, Ahrr, Kitl,
Arfgef1, Hint1, Dnase1l2

Gene list: Increased Mean Corpuscular Hemoglobin Concentration MP:0005641
